Compounds and their targets, DGIdb
Organism: Homo sapiens
Each line gives the genes, then the name.

ESR1 (TTD) -> BN-OD-026
ESR1 (TTD) -> Trimegestone/ethinyl estradiol
ESR1 (TTD) -> Conjugated estrogens a
ESR1 (TTD) -> FOSFESTROL
ESR1 (TTD) -> ICARITIN
ESR1 (TTD) -> SELECTIVE ESTROGEN RECEPTOR COVALENT ANTAGONIST H3B-6545
ESR1 (TTD) -> TTC-352
ESR1 (TTD) -> SELECTIVE ESTROGEN RECEPTOR MODULATOR CC-8490
ESR1 (TTD) -> BN-DF-037
ESR1 (TTD) -> CHF-4227
ESR1 (TTD) -> Estrogen receptor beta-selective phytoestrogenic formulation
ESR1 (TTD) -> Premarin/Trimegestone
ESR1 (TTD) -> PROMESTRIENE
ESR1 (TTD) -> TZTX-001
ESR1 (TTD) -> Conjugated estrogens b
ESR1 (TTD) -> Levormeloxifene non-steroidal
ESR1 (TTD); AR (DTC) -> GESTRINONE
ESR1 (TTD); ESR2 (TTD); HMGCR (TTD) -> Premarin/Pravachol
ESR1 (TTD); PGR (TTD) -> NPC-01
ESR1 (TTD, TdgClinicalTrial); ESR2 (TTD, TdgClinicalTrial) -> ESTROGEN
ESR1 (TdgClinicalTrial) -> IODINE
ESR1 (TdgClinicalTrial); ESR2 (TdgClinicalTrial) -> SYNTHETIC CONJUGATED ESTROGENS
ESR1 (TdgClinicalTrial); ESR2 (TdgClinicalTrial) -> 17-BETA ESTRADIOL
ESR1 (TdgClinicalTrial); ESR2 (TdgClinicalTrial) -> CHF 4227
ESR1 (TdgClinicalTrial); ESR2 (TdgClinicalTrial) -> HYDROXYTAMOXIFEN
ESR1 (TdgClinicalTrial); ESR2 (TdgClinicalTrial) -> ESTRIOL E3
ESR1 (agonist, modulator; ChEMBL, GuideToPharmacology, TEND, TTD, TdgClinicalTrial); ESR2 (agonist, modulator; ChEMBL, GuideToPharmacology); AR (DTC) -> ESTRIOL
ESR1 (agonist, modulator; ChEMBL, GuideToPharmacology, TTD, TdgClinicalTrial); ESR2 (agonist, modulator; ChEMBL, GuideToPharmacology) -> LASOFOXIFENE
ESR1 (agonist; ChEMBL); AFP (NCI); NOS1 (NCI) -> POLYESTRADIOL PHOSPHATE
ESR1 (agonist; ChEMBL); ESR2 (agonist; ChEMBL) -> ESTROGENS, CONJUGATED SYNTHETIC A
ESR1 (agonist; ChEMBL); ESR2 (agonist; ChEMBL); IL2 (NCI) -> DIETHYLSTILBESTROL DIPHOSPHATE
ESR1 (agonist; ChEMBL, TTD); AR (DTC) -> ESTRADIOL CYPIONATE
ESR1 (agonist; ChEMBL, TTD); ESR2 (agonist; ChEMBL) -> ESTETROL
ESR1 (agonist; ChEMBL, TTD); ESR2 (agonist; ChEMBL) -> ESTROGENS, ESTERIFIED (USP)
ESR1 (agonist; ChEMBL, TTD); LHCGR (TdgClinicalTrial) -> GTX-758
ESR1 (agonist; ChEMBL, TdgClinicalTrial); ESR2 (agonist; ChEMBL, TdgClinicalTrial) -> MK-6913
ESR1 (agonist; GuideToPharmacology) -> 16α-HYDROXYESTRONE
ESR1 (agonist; GuideToPharmacology); AR (agonist; ChEMBL); NFE2L2 (DTC) -> STANOZOLOL
ESR1 (agonist; GuideToPharmacology); ESR2 (agonist; GuideToPharmacology) -> AC-186
ESR1 (cleavage, inhibitor; ChEMBL, GuideToPharmacology) -> AMCENESTRANT
